NAALADL2 (Homo sapiens): relations recorded in curated interaction databases

NAALADL2 interacts with APP (BioGRID) [PMID 21832049]; CELSR2 (IntAct/BioGRID) [PMID 26186194, 28514442, 33961781]; CUL3 (IntAct/BioGRID) [PMID 21145461]; ERBB2 (IntAct/BioGRID) [PMID 26186194, 28514442, 33961781]; GPR25 (IntAct/BioGRID) [PMID 25416956]; GRM2 (IntAct/BioGRID) [PMID 25416956]; HLA-DRB1 (BioGRID) [PMID 26186194]; HNRNPL (BioGRID) [PMID 28611215]; IGSF3 (IntAct/BioGRID) [PMID 26186194, 28514442, 33961781]; ITM2B (IntAct/BioGRID) [PMID 25416956]; KCNJ8 (IntAct/BioGRID) [PMID 26186194, 28514442, 33961781]; KCTD17 (BioGRID) [PMID 26186194, 33961781]; KLC2 (IntAct/BioGRID) [PMID 26186194, 28514442, 33961781]; LAPTM4B (IntAct/BioGRID) [PMID 25416956]; NAALAD2 (IntAct/BioGRID) [PMID 26186194, 28514442, 33961781]; SCAP (BioGRID) [PMID 26186194]; SCARB2 (BioGRID) [PMID 26186194]; SLC30A3 (IntAct/BioGRID) [PMID 25416956].